Organism: Arabidopsis thaliana
Source: Gene Ontology annotations
Aspect: molecular function
Evidence codes: EXP inferred from experiment; IEA electronic annotation

Genes annotated directly (1):
- PFA-DSP1 (Phosphotyrosine protein phosphatases superfamily protein): enables, EXP PMID:35468885; IEA

GO term: inositol-5-diphosphate-1,3,4,6-tetrakisphosphate diphosphatase activity
Catalysis of the reaction: 5-diphospho-1D-myo-inositol 1,3,4,6-tetrakisphosphate + H2O = 1D-myo-inositol 1,3,4,5,6-pentakisphosphate + H+ + phosphate.
Identifier: GO:0106211
Synonyms: 5-diphospho-myo-inositol 1,3,4,6-tetrakisphosphate diphosphatase activity; 5-diphosphoinositol 1,3,4,6-tetrakisphosphate diphosphatase activity; 5-PP-InsP4 activity
Parent terms: is a inositol diphosphate tetrakisphosphate diphosphatase activity
